DNA-dependent protein kinase-DNA ligase 4 complex
Homo sapiens, Gene Ontology annotations

A large protein complex which is involved in the repair of DNA double-strand breaks and, in mammals, V(D)J recombination events. It consists of the DNA-dependent protein kinase catalytic subunit (DNA-PKcs), the DNA end-binding heterodimer Ku, the nuclear phosphoprotein XRCC4 or a homolog thereof, and DNA ligase IV.

Identifier: GO:0005958
Parent terms: is a nonhomologous end joining complex; is a nuclear protein-containing complex
Aspect: cellular component
Evidence codes: IBA biological aspect of ancestor; IDA direct assay; IEA electronic annotation; ISS sequence or structural similarity; NAS non-traceable author statement

Genes annotated directly (7):
- ATP23 (ATP23 metallopeptidase and ATP synthase assembly factor homolog): part of, NAS PMID:10219089
- LIG4 (DNA ligase 4): part of, IDA PMID:15194694; IDA PMID:34352203; ISS; IBA; 1 more
- NHEJ1 (non-homologous end joining factor 1): part of, IDA PMID:34352203
- PRKDC (protein kinase, DNA-activated, catalytic subunit): part of, IDA PMID:15194694; IDA PMID:34352203
- XRCC4 (X-ray repair cross complementing 4): part of, IDA PMID:15194694; IDA PMID:34352203; IBA; IEA
- XRCC5 (X-ray repair cross complementing 5): part of, IDA PMID:34352203
- XRCC6 (X-ray repair cross complementing 6): part of, IDA PMID:34352203
